Disease: acute kidney failure
Species: Drosophila melanogaster
Database: Alliance of Genome Resources disease annotations
Description: Abrupt reduction in kidney function. Acute kidney injury encompasses the entire spectrum of the syndrome including acute kidney failure; ACUTE KIDNEY TUBULAR NECROSIS; and other less severe conditions.
Identifier: DOID:3021
Synonyms: acute kidney failures; Acute Kidney Injuries; Acute Kidney Injury; Acute Kidney Insufficiencies; Acute Kidney Insufficiency; Acute Renal Failure
Parent terms: is a kidney failure
Child terms with annotated genes: hepatorenal syndrome (3); acute kidney tubular necrosis (3)
Evidence codes: IEA electronic annotation

Associated genes (192):
- Acer: marker via orthology, IEA based on Ace2 (Rno) | implicated via orthology, IEA based on Ace (Rno)
- Actbeta: marker via orthology, IEA based on Inhbb (Rno)
- Alr: marker via orthology, IEA based on Gfer (Rno) | implicated via orthology, IEA based on GFER (Hsa), Gfer (Rno)
- Ance: marker via orthology, IEA based on Ace2 (Rno) | implicated via orthology, IEA based on Ace (Rno)
- Ance-3: marker via orthology, IEA based on Ace2 (Rno)
- AnxB9: implicated via orthology, IEA based on ANXA5 (Hsa)
- arg: marker via orthology, IEA based on Arg1 (Rno), Arg2 (Rno)
- Ask1: implicated via orthology, IEA based on Map3k5 (Rno)
- Atg6: marker via orthology, IEA based on Becn1 (Rno)
- Balat: implicated via orthology, IEA based on SLC22A2 (Hsa); IEA based on Slc22a1 (Rno), Slc22a2 (Rno)
- BNIP3: marker via orthology, IEA based on Bnip3 (Rno)
- bsk: implicated via orthology, IEA based on Mapk8 (Rno)
- btl: implicated via orthology, IEA based on Fgfr2 (Rno)
- CalpA: marker via orthology, IEA based on Capn1 (Rno)
- CalpB: marker via orthology, IEA based on Capn1 (Rno)
- CarT: implicated via orthology, IEA based on Slc22a1 (Rno), Slc22a2 (Rno); IEA based on SLC22A2 (Hsa)
- Ccn: marker via orthology, IEA based on Ccn2 (Rno)
- cd: implicated via orthology, IEA based on MPO (Hsa), Mpo (Rno) | marker via orthology, IEA based on Mpo (Rno)
- CG10211: implicated via orthology, IEA based on MPO (Hsa)
- CG10486: implicated via orthology, IEA based on SLC22A2 (Hsa); IEA based on Slc22a1 (Rno), Slc22a2 (Rno)
- CG13950: marker via orthology, IEA based on Lgals3 (Rno)
- CG14740: implicated via orthology, IEA based on Cs (Rno)
- CG14855: implicated via orthology, IEA based on Slc22a1 (Rno)
- CG14856: implicated via orthology, IEA based on Slc22a1 (Rno), Slc22a2 (Rno); IEA based on SLC22A2 (Hsa)
- CG14857: implicated via orthology, IEA based on SLC22A2 (Hsa); IEA based on Slc22a1 (Rno), Slc22a2 (Rno)
- CG1640 (uncharacterized protein): marker via orthology, IEA based on Gpt (Rno)
- CG16727: implicated via orthology, IEA based on SLC22A2 (Hsa); IEA based on Slc22a1 (Rno)
- CG17751: implicated via orthology, IEA based on Slc22a1 (Rno), Slc22a2 (Rno); IEA based on SLC22A2 (Hsa)
- CG17752: implicated via orthology, IEA based on Slc22a1 (Rno), Slc22a2 (Rno); IEA based on SLC22A2 (Hsa)
- CG31661 (uncharacterized protein): marker via orthology, IEA based on REN (Hsa)
- CG31832: marker via orthology, IEA based on Fgb (Rno), Fgg (Rno)
- CG31926 (uncharacterized protein): marker via orthology, IEA based on REN (Hsa)
- CG31928: marker via orthology, IEA based on REN (Hsa)
- CG32271: implicated via orthology, IEA based on Elane (Rno)
- CG33159: implicated via orthology, IEA based on Elane (Rno)
- CG34355 (uncharacterized protein): implicated via orthology, IEA based on THBD (Hsa), Thbd (Rno)
- CG42269: implicated via orthology, IEA based on Slc22a1 (Rno); IEA based on SLC22A2 (Hsa)
- CG5592: implicated via orthology, IEA based on Slc22a1 (Rno), Slc22a2 (Rno); IEA based on SLC22A2 (Hsa)
- CG6126: implicated via orthology, IEA based on Slc22a1 (Rno), Slc22a2 (Rno)
- CG6231: implicated via orthology, IEA based on Slc22a1 (Rno), Slc22a2 (Rno); IEA based on SLC22A2 (Hsa)
- CG6788: implicated via orthology, IEA based on FGB (Hsa)
- CG7084: implicated via orthology, IEA based on SLC22A2 (Hsa); IEA based on Slc22a1 (Rno), Slc22a2 (Rno)
- CG7140: marker via orthology, IEA based on G6pd (Rno)
- CG7333: implicated via orthology, IEA based on Slc22a2 (Rno); IEA based on SLC22A2 (Hsa)
- CG7342: implicated via orthology, IEA based on Slc22a1 (Rno), Slc22a2 (Rno); IEA based on SLC22A2 (Hsa)
- CG7497: implicated via orthology, IEA based on Ptger4 (Rno)
- CG8654: implicated via orthology, IEA based on SLC22A2 (Hsa); IEA based on Slc22a1 (Rno)
- CG9593: implicated via orthology, IEA based on FGB (Hsa) | marker via orthology, IEA based on Fgb (Rno)
- CG9701: marker via orthology, IEA based on Kl (Rno)
- cnc: marker via orthology, IEA based on Nfe2l2 (Rno)
- cue: marker via orthology, IEA based on Egf (Rno)
- Cyp12a4: implicated via orthology, IEA based on Cyp27b1 (Rno)
- Cyp12a5: implicated via orthology, IEA based on Cyp27b1 (Rno)
- Cyp12b2: implicated via orthology, IEA based on Cyp27b1 (Rno)
- Cyp12c1: implicated via orthology, IEA based on Cyp27b1 (Rno)
- Cyp12d1-d: implicated via orthology, IEA based on Cyp27b1 (Rno)
- Cyp12d1-p: implicated via orthology, IEA based on Cyp27b1 (Rno)
- Cyp12e1 (Cytochrome P450 12e1): implicated via orthology, IEA based on Cyp27b1 (Rno)
- Cyp301a1: implicated via orthology, IEA based on Cyp27b1 (Rno)
- Cyp303a1: marker via orthology, IEA based on Cyp2e1 (Rno)
- Cyp304a1: marker via orthology, IEA based on Cyp2e1 (Rno)
- Cyp305a1: marker via orthology, IEA based on Cyp2e1 (Rno)
- Cyp312a1: implicated via orthology, IEA based on Cyp19a1 (Rno)
- Cyp49a1: implicated via orthology, IEA based on Cyp27b1 (Rno)
- Cyp4ad1: implicated via orthology, IEA based on Cyp19a1 (Rno)
- Cyp4d1 (Cytochrome P450 4d1): implicated via orthology, IEA based on Cyp19a1 (Rno)
- Cyp4d2: implicated via orthology, IEA based on Cyp19a1 (Rno)
- Cyp4g1: implicated via orthology, IEA based on Cyp19a1 (Rno)
- Cyp4p1: implicated via orthology, IEA based on Cyp19a1 (Rno)
- cysu (Curly Su): marker via orthology, IEA based on Mpo (Rno) | implicated via orthology, IEA based on MPO (Hsa), Mpo (Rno)
- dap: marker via orthology, IEA based on Cdkn1b (Rno)
- Dark: marker via orthology, IEA based on Apaf1 (Rno)
- daw: marker via orthology, IEA based on Inhbb (Rno)
- Daxx: marker via orthology, IEA based on DAXX (Hsa)
- Dcp-1: implicated via orthology, IEA based on Casp3 (Rno) | marker via orthology, IEA based on Casp3 (Rno), Casp7 (Rno)
- Decay: marker via orthology, IEA based on Casp3 (Rno)
- Dhfr: marker via orthology, IEA based on Dhfr (Rno)
- Dop2R: implicated via orthology, IEA based on Drd3 (Rno)
- dpn: marker via orthology, IEA based on Hes1 (Rno)
- Drice: marker via orthology, IEA based on Casp3 (Rno)
- Egfr: marker via orthology, IEA based on Egfr (Rno)
- Fis1: marker via orthology, IEA based on Fis1 (Rno)
- Glo1: implicated via orthology, IEA based on GLO1 (Hsa), Glo1 (Rno)
- glob1 (globin 1): implicated via orthology, IEA based on Mb (Rno) | marker via orthology, IEA based on MB (Hsa), Mb (Rno)
- Got2: marker via orthology, IEA based on Got2 (Rno)
- Gp93: implicated via orthology, IEA based on Hsp90b1 (Rno)
- Gpxl: marker via orthology, IEA based on GPX3 (Hsa), Gpx4 (Rno)
- GstT1: marker via orthology, IEA based on Gstt1 (Rno)
- GstT2: marker via orthology, IEA based on Gstt1 (Rno)
- GstT3: marker via orthology, IEA based on Gstt1 (Rno)
- GstT4: marker via orthology, IEA based on Gstt1 (Rno)
- Gtpx: marker via orthology, IEA based on Gpx4 (Rno)
- HDAC3: marker via orthology, IEA based on Hdac3 (Rno)
- HDAC4: marker via orthology, IEA based on Hdac5 (Rno)
- His2A:CG31618: marker via orthology, IEA based on H2ax (Rno)
- His2A:CG33808: marker via orthology, IEA based on H2ax (Rno)
- His2A:CG33814: marker via orthology, IEA based on H2ax (Rno)
- His2A:CG33817: marker via orthology, IEA based on H2ax (Rno)
- His2A:CG33820: marker via orthology, IEA based on H2ax (Rno)
- His2A:CG33823: marker via orthology, IEA based on H2ax (Rno)
- His2A:CG33826: marker via orthology, IEA based on H2ax (Rno)
- His2A:CG33829: marker via orthology, IEA based on H2ax (Rno)
- His2A:CG33832: marker via orthology, IEA based on H2ax (Rno)
- His2A:CG33835: marker via orthology, IEA based on H2ax (Rno)
- His2A:CG33838: marker via orthology, IEA based on H2ax (Rno)
- His2A:CG33841: marker via orthology, IEA based on H2ax (Rno)
- His2A:CG33844: marker via orthology, IEA based on H2ax (Rno)
- His2A:CG33847: marker via orthology, IEA based on H2ax (Rno)
- His2A:CG33850: marker via orthology, IEA based on H2ax (Rno)
- His2A:CG33853: marker via orthology, IEA based on H2ax (Rno)
- His2A:CG33856: marker via orthology, IEA based on H2ax (Rno)
- His2A:CG33859: marker via orthology, IEA based on H2ax (Rno)
- His2A:CG33862: marker via orthology, IEA based on H2ax (Rno)
- His2A:CG33865: marker via orthology, IEA based on H2ax (Rno)
- Ho: implicated via orthology, IEA based on Hmox1 (Rno)
- Hph: marker via orthology, IEA based on Egln1 (Rno), Egln3 (Rno)
- Hsc70-1: marker via orthology, IEA based on Hspa8 (Rno)
- Hsc70-3: marker via orthology, IEA based on Hspa5 (Rno)
- Hsc70-4: marker via orthology, IEA based on Hspa8 (Rno)
- Hsf: marker via orthology, IEA based on Hsf1 (Rno)
- Hsp83: implicated via orthology, IEA based on Hsp90aa1 (Rno)
- htl: implicated via orthology, IEA based on Fgfr2 (Rno)
- IKKbeta (I-kappaB kinase beta): implicated via orthology, IEA based on Ikbkb (Rno)
- InR: marker via orthology, IEA based on Igf1r (Rno)
- Irk1: marker via orthology, IEA based on Kcnj11 (Rno)
- Irp-1A: marker via orthology, IEA based on Aco1 (Rno)
- Irp-1B: marker via orthology, IEA based on Aco1 (Rno)
- kdn: implicated via orthology, IEA based on Cs (Rno)
- knk: implicated via orthology, IEA based on THBD (Hsa), Thbd (Rno)
- Marf (Mitochondrial assembly regulatory factor): marker via orthology, IEA based on Mfn1 (Rno)
- Meltrin (meltrin): marker via orthology, IEA based on Adam2 (Rno)
- mTor: implicated via orthology, IEA based on Mtor (Rno)
- Myc: marker via orthology, IEA based on Myc (Rno)
- mys: marker via orthology, IEA based on ITGB2 (Hsa) | implicated via orthology, IEA based on Itgb2 (Rno)
- ND-ASHI: marker via orthology, IEA based on Ndufb8 (Rno)
- nec: marker via orthology, IEA based on SERPINC1 (Hsa) | implicated via orthology, IEA based on SERPINA1 (Hsa)
- nej: marker via orthology, IEA based on Ep300 (Rno)
- Nep3 (Neprilysin 3): marker via orthology, IEA based on Ece1 (Rno)
- Nepl12: marker via orthology, IEA based on Ece1 (Rno)
- Nepl15: marker via orthology, IEA based on Ece1 (Rno)
- Nepl19: marker via orthology, IEA based on Ece1 (Rno)
- Nepl21: marker via orthology, IEA based on Ece1 (Rno)
- Nepl7: marker via orthology, IEA based on Ece1 (Rno)
- Nos: marker via orthology, IEA based on Nos1 (Rno), Nos2 (Rno), Nos3 (Rno)
- Octbeta2R: implicated via orthology, IEA based on ADRB2 (Hsa), Adrb2 (Rno) | marker via orthology, IEA based on Adrb2 (Rno)
- Octbeta3R (Octopamine beta3 receptor): implicated via orthology, IEA based on ADRB2 (Hsa), Adrb2 (Rno) | marker via orthology, IEA based on Adrb2 (Rno)
- Ogg1: marker via orthology, IEA based on Ogg1 (Rno)
- Orct: implicated via orthology, IEA based on SLC22A2 (Hsa); IEA based on Slc22a1 (Rno), Slc22a2 (Rno)
- Orct2: implicated via orthology, IEA based on Slc22a1 (Rno), Slc22a2 (Rno)
- org-1: marker via orthology, IEA based on Tbx1 (Rno)
- Pbgs: marker via orthology, IEA based on Alad (Rno)
- phtm: marker via orthology, IEA based on Cyp2e1 (Rno)
- Pkd2: marker via orthology, IEA based on Pkd2 (Rno)
- put: implicated via orthology, IEA based on ACVR2B (Hsa)
- Pvf1: marker via orthology, IEA based on Pdgfa (Rno), Pdgfb (Rno)
- Pvr: implicated via orthology, IEA based on Pdgfrb (Rno) | marker via orthology, IEA based on Pdgfra (Rno), Pdgfrb (Rno)
- Pxd: implicated via orthology, IEA based on Mpo (Rno)
- Pxt: implicated via orthology, IEA based on MPO (Hsa)
- Rbf2: marker via orthology, IEA based on Rb1 (Rno)
- ry: implicated via orthology, IEA based on Xdh (Rno)
- sad (shadow): implicated via orthology, IEA based on Cyp27b1 (Rno)
- sima (similar): implicated via orthology, IEA based on Hif1a (Rno); IEA based on Epas1 (Rno), Hif1a (Rno) | marker via orthology, IEA based on Hif1a (Rno)
- Sirt1: marker via orthology, IEA based on Sirt1 (Rno)
- sona: marker via orthology, IEA based on Adamts1 (Rno)
- sphe: implicated via orthology, IEA based on Elane (Rno)
- Spn27A: marker via orthology, IEA based on SERPINC1 (Hsa) | implicated via orthology, IEA based on SERPINA1 (Hsa)
- Spn28B: implicated via orthology, IEA based on SERPINA1 (Hsa) | marker via orthology, IEA based on SERPINC1 (Hsa)
- Spn28Da: marker via orthology, IEA based on SERPINC1 (Hsa) | implicated via orthology, IEA based on SERPINA1 (Hsa)
- Spn28Db: marker via orthology, IEA based on SERPINC1 (Hsa) | implicated via orthology, IEA based on SERPINA1 (Hsa)
- Spn28Dc: implicated via orthology, IEA based on SERPINA1 (Hsa), SERPINE1 (Hsa) | marker via orthology, IEA based on SERPINE1 (Hsa)
- Spn28F: implicated via orthology, IEA based on SERPINA1 (Hsa) | marker via orthology, IEA based on SERPINC1 (Hsa)
- Spn31A (Serpin 31A): marker via orthology, IEA based on SERPINC1 (Hsa) | implicated via orthology, IEA based on SERPINA1 (Hsa)
- Spn38F: implicated via orthology, IEA based on SERPINA1 (Hsa) | marker via orthology, IEA based on SERPINC1 (Hsa)
- Spn42Dd: implicated via orthology, IEA based on SERPINA1 (Hsa) | marker via orthology, IEA based on SERPINC1 (Hsa)
- Spn43Aa: marker via orthology, IEA based on SERPINC1 (Hsa) | implicated via orthology, IEA based on SERPINA1 (Hsa)
- Spn47C: marker via orthology, IEA based on SERPINC1 (Hsa) | implicated via orthology, IEA based on SERPINA1 (Hsa)
- Spn53F: implicated via orthology, IEA based on SERPINA1 (Hsa) | marker via orthology, IEA based on SERPINC1 (Hsa)
- Spn55B: implicated via orthology, IEA based on SERPINA1 (Hsa)
- Spn88Ea: marker via orthology, IEA based on SERPINC1 (Hsa) | implicated via orthology, IEA based on Serpinc1 (Rno); IEA based on SERPINA1 (Hsa), Serpinc1 (Rno)
- Spn88Eb: marker via orthology, IEA based on SERPINC1 (Hsa) | implicated via orthology, IEA based on SERPINA1 (Hsa), Serpinc1 (Rno); IEA based on Serpinc1 (Rno)
- Src42A: marker via orthology, IEA based on Src (Rno)
- srl: implicated via orthology, IEA based on Ppargc1a (Rno)
- stl: marker via orthology, IEA based on Adamts1 (Rno)
- sv: marker via orthology, IEA based on Pax2 (Rno)
- Tace: marker via orthology, IEA based on Adam17 (Rno)
- tefu (telomere fusion): marker via orthology, IEA based on Atm (Rno)
- Tehao: implicated via orthology, IEA based on Tlr2 (Rno), Tlr4 (Rno)
- Tl: implicated via orthology, IEA based on Tlr2 (Rno), Tlr4 (Rno)
- Toll-9: implicated via orthology, IEA based on Tlr2 (Rno)
- Tollo (tollo): implicated via orthology, IEA based on Tlr4 (Rno)
- Wnt2: implicated via orthology, IEA based on Wnt4 (Rno)
- Zw: marker via orthology, IEA based on G6pd (Rno)

Further genes annotated to more specific terms (3):
Ak3, gbb, scw
